# Abr

Organism: Mus musculus
Source: miEAA, miRTarBase mature

microRNAs (5):
mmu-miR-24-3p, mmu-miR-26a-5p, mmu-miR-34b-5p, mmu-miR-758-3p, mmu-miR-9-5p
